Disease: Primary biliary cholangitis
Species: Homo sapiens
Database: Orphanet rare diseases and associated genes
Description: A rare autoimmune cholestatic liver disease characterized by autoimmune mediated damage of small intrahepatic bile ducts leading to cholestasis, fibrosis, and potential cirrhosis.
Identifier: ORPHA:186
Parent terms: is a Rare biliary tract disease; is a Rare disorder potentially indicated for liver transplant

Associated genes (8):
- IL12A (interleukin 12A): major susceptibility factor, (not yet assessed)
- IL12RB1 (interleukin 12 receptor subunit beta 1): major susceptibility factor, (not yet assessed)
- IRF5 (interferon regulatory factor 5): major susceptibility factor, (not yet assessed)
- MMEL1 (membrane metalloendopeptidase like 1): major susceptibility factor, (not yet assessed)
- POU2AF1 (POU class 2 homeobox associating factor 1): major susceptibility factor, PMID:23000144
- SPIB (Spi-B transcription factor): major susceptibility factor, (not yet assessed)
- TNFSF15 (TNF superfamily member 15): major susceptibility factor, PMID:23000144
- TNPO3 (transportin 3): major susceptibility factor, (not yet assessed)
